Organism: Homo sapiens
Source: Enrichr library Rare Diseases AutoRIF Gene Lists
Set type: genes associated with a disease
Resource: https://amp.pharm.mssm.edu/geneshot/

Genes (94):
- MAL (mal, T cell differentiation protein (MAL blood group))
- FRY (FRY microtubule binding protein)
- NCAM1 (neural cell adhesion molecule 1)
- BCL6 (BCL6 transcription repressor)
- PPP6C (protein phosphatase 6 catalytic subunit)
- SETD2 (SET domain containing 2, histone lysine methyltransferase)
- HLA-DRA (major histocompatibility complex, class II, DR alpha)
- MAFK (MAF bZIP transcription factor K)
- TIA1 (TIA1 cytotoxic granule associated RNA binding protein)
- HACE1 (HECT domain and ankyrin repeat containing E3 ubiquitin protein ligase 1)
- REN (renin)
- EFS (embryonal Fyn-associated substrate)
- GNAI2 (G protein subunit alpha i2)
- VIT (vitrin)
- MYO9B (myosin IXB)
- MAK (male germ cell associated kinase)
- KRAS (KRas proto-oncogene, GTPase)
- POMC (proopiomelanocortin)
- POLE (DNA polymerase epsilon, catalytic subunit)
- ANG (angiogenin)
- DNMT3A (DNA methyltransferase 3 alpha)
- MATK (megakaryocyte-associated tyrosine kinase)
- CKS1B (CDC28 protein kinase regulatory subunit 1B)
- TET2 (tet methylcytosine dioxygenase 2)
- MINDY4 (MINDY lysine 48 deubiquitinase 4)
- PCNA (proliferating cell nuclear antigen)
- CD27 (CD27 molecule)
- MUM1
- SOCS1 (suppressor of cytokine signaling 1)
- CXCL13 (C-X-C motif chemokine ligand 13)
- STAT5B (signal transducer and activator of transcription 5B)
- LAT (linker for activation of T cells)
- IRF4 (interferon regulatory factor 4)
- JAK1 (Janus kinase 1)
- BRAF (B-Raf proto-oncogene, serine/threonine kinase)
- SYK (spleen associated tyrosine kinase)
- CD34 (CD34 molecule)
- RPL22 (ribosomal protein L22)
- IL21 (interleukin 21)
- TNF (tumor necrosis factor)
- ALK (ALK receptor tyrosine kinase)
- ADM (adrenomedullin)
- TLE5 (TLE family member 5, transcriptional modulator)
- MTOR (mechanistic target of rapamycin kinase)
- MARCO (macrophage receptor with collagenous structure)
- GEM (GTP binding protein overexpressed in skeletal muscle)
- MKI67 (marker of proliferation Ki-67)
- IL17C (interleukin 17C)
- CD4 (CD4 molecule)
- CD38 (CD38 molecule)
- CD79A (CD79a molecule)
- TG (thyroglobulin)
- NUCLEOLIN (nucleolin multifunctional protein)
- CCND1 (cyclin D1)
- LPL (lipoprotein lipase)
- CRP (C-reactive protein)
- ASS1 (argininosuccinate synthase 1)
- CD52 (CD52 molecule)
- BCL2 (BCL2 apoptosis regulator)
- CD2 (CD2 molecule)
- HLA-DQA1 (major histocompatibility complex, class II, DQ alpha 1)
- SRC (SRC proto-oncogene, non-receptor tyrosine kinase)
- OSCAR (osteoclast associated Ig-like receptor)
- MYC (MYC proto-oncogene, bHLH transcription factor)
- JAK3 (Janus kinase 3)
- FOXP3 (forkhead box P3)
- IL10 (interleukin 10)
- UCHL1 (ubiquitin C-terminal hydrolase L1)
- SP4 (Sp4 transcription factor)
- CR1 (complement C3b/C4b receptor 1 (Knops blood group))
- CARD9 (caspase recruitment domain family member 9)
- HGS (hepatocyte growth factor-regulated tyrosine kinase substrate)
- SCT (secretin)
- IDH2 (isocitrate dehydrogenase (NADP(+)) 2)
- GRP (gastrin releasing peptide)
- FH (fumarate hydratase)
- ITCH (itchy E3 ubiquitin protein ligase)
- IL15 (interleukin 15)
- HLA-DRB1 (major histocompatibility complex, class II, DR beta 1)
- TP53 (tumor protein p53)
- NODAL (nodal growth differentiation factor)
- SH2B3 (SH2B adaptor protein 3)
- IL2RA (interleukin 2 receptor subunit alpha)
- TERT (telomerase reverse transcriptase)
- PAX5 (paired box 5)
- BLK (BLK proto-oncogene, Src family tyrosine kinase)
- CDA (cytidine deaminase)
- CD7 (CD7 molecule)
- HLA-A (major histocompatibility complex, class I, A)
- NRM (nurim)
- GZMB (granzyme B)
- STAT3 (signal transducer and activator of transcription 3)
- CXCL10 (C-X-C motif chemokine ligand 10)
- CD5 (CD5 molecule)

Gene set: Enteropathy-associated T-cell lymphoma
